Organism: Homo sapiens
Source: ChEA3 tissue library, upper GI
Content: genes co-expressed with the factor in samples of this tissue

Co-expressed genes (300):
APP, PYGB, CCDC71, MFN2, RUSF1, EEF2, EHBP1L1, SKI, FKBP8, SEPTIN9, KIF1C, TEKTIP1, ILRUN, MTSS2, ACTN4, FLNA, GTF2IP4, MYO1C, TSSK5P, SLC38A10, DLST, FAM53A, SLC38A1, RAPGEF1, CAVIN1,
ACTN1, GANAB, MMP14, PRRC2A, ATP1A1, LAMA5, CTSZ, ZC3H7B, CTD-2010I16.1, CORO1C, CENPB, ARHGEF11, AP2B1, LAMB2, RP11-274B21.4, LAMC1, IGLV5-52, EIF4G1, PLEKHF1, PPAN-P2RY11, RP4-730K3.3, IQGAP1, IGFBP6, UPF1, RP11-514P8.6,
TMEM250, TP53TG5, HDLBP, APH1A, ATP2A2, SEC61A1, ADAR, UBQLN1, ENTPD6, SLC39A7, SLC39A14, CPT1A, SEC16A, DAG1, ANKRD52, COL4A2, CSRP1, POM121, FLII, PRRC2B, SMG5, MSN, SSR4P1, HSFX1, HCFC1,
TLN1, ISY1-RAB43, SREBF2, PLXNA1, CNTNAP3P2, TINAGL1, AGRN, ZNF768, U2AF2, MICALL1, PLEC, PKDREJ, TNRC18, ALDOA, NHSL3, HSPG2, AKT1, LGALS3BP, NACC1, PSKH1, LRP10, ALDH1B1, PTGS1, USP5, ELF4,
FBXW5, P4HB, ABCC1, MARS1, NUDT4B, NUDT4P2, SAMHD1, PCNX3, RPN1, AARS1, MCL1, PRPF19, A4GALT, SERINC3, B4GALT5, HIRA, ESYT2, TRRAP, SRC, SENP3, LMNA, ANAPC2, IARS2, MAP4, RAVER1,
VASP, TSSK6, ITPRID2, AHNAK, PTPN11, SZRD1, KBTBD4, ITGB4, MINK1, SRCAP, DPP7, DAB2IP, FURIN, HSPA9, LIMK2, RCC2, MYH9, JPH2, CANX, EIF4G2, STK40, GSN, TDRD7, CEP170B, RP11-565P22.6,
WDR1, FAM199X, ARFGEF2, CCAR2, RP11-677M14.5, MAFK, ITGA6, PRPF8, HSPB8, TMBIM6, FLNC, EPHB4, SFRP5, CD44, SUMF2, STAT6, VCL, PRNP, AOC3, SLC20A2, MYH11, IRAK1, TPD52L2, NACC2, CACNA1H,
ITGA7, RAI1, RPS2P5, PACSIN2, GUCD1, LASP1, MYOF, MAOA, NET1, LAMP1, ADGRG1, CBX7, JAG1, ZNFX1, PPP1R12C, DAAM2, RETSAT, AC011290.5, RP11-577H5.5, TAOK2, PBXIP1, COL4A6, RP11-598P20.3, STARD7, RPS6KA4,
CNOT12, CS, ERRFI1, CLPTM1, TNS1, HCG4P3, AEN, COL8A2, EOGT, CNN1, HYOU1, EVC, EMX1, PPP1R26, PDIA3, TMEM129, SLC1A5, RP11-958N24.1, RP11-262H14.5, MBNL1, UHMK1, PLCG1, SRF, MTCL2, NONO,
TMEM252, WARS1, ITGA3, SYNPO2, GAS6, ITGA5, FYCO1, EIF3B, AC013264.1, PICALM, ARHGEF18, CNOT1, SURF4, POLR2A, PI4KA, LSR, RPTOR, EXOC7, TMEFF1, KITLG, AC090945.1, TGFBR2, CSDE1, ARHGEF17, SPR,
DYNC1H1, ATXN2L, TRAPPC10, PLIN4, DCTN1, PSAP, DDR1, SORBS1, PACSIN3, G6PD, ACTR2, ZBTB47, CTSD, ALG1L6P, RPLP0, CAPN1, ENTPD7, RP11-47G11.2, KDM5D, INTS1, CDV3, BTBD16, COL17A1, CRIM1, MTOR,
PABPC1, DIAPH1, UBC, VSTM5, PIP5K1C, TMEM123, HNRNPUL2-BSCL2, PALLD, KCNH4, CAPRIN1, DLG5, TRIB3, LSM14B, RP11-730A19.9, PRPS1P2, FAT1, ARHGAP23, SH3BP4, DDX60, TXNRD1, TPP1, MEIS3P2, CTDSP2, SLC7A8, CYFIP1

Transcription factor: NFE2L1 (NFE2 like bZIP transcription factor 1)
